Organism: Mus musculus
Source: miEAA, miRWalk GO mature

microRNAs (5):
- mmu-let-7a-5p
- mmu-miR-155-5p
- mmu-miR-15a-5p
- mmu-miR-1a-3p
- mmu-miR-9-5p

microRNA set: GO0071345 cellular response to cytokine stimulus
